Organism: Mus musculus
Source: MSigDB 2026.2.Mm, GO biological process

Members (164):
Csta3, Krt14, Stfa2, Alox8, St14, Krtap6-5, Med1, Krt7, Stfa2l1, Reg3g, Opn3, Krt2, Tgfb2, Krt77, Sprr1b, Dnase1l2, Gprc5d, Sfn, Krt6a, Rbpj, Vdr, Cstdc6, Anxa1, Shoc2, Acer1,
Macroh2a2, Il1a, Krtap6-3, Stfa3, Fosl2, Notch1, Cdh3, Flnb, Ift27, Clic4, Grhl1, Prkch, Numa1, Krt85, Dsp, Tsg101, Hoxa7, Krt84, Sav1, Cdkn1a, Etv4, Trp63, Yap1, Tgm1, Foxn1,
Grhl2, Krt73, Krt4, Lats1, Ovol3, Kdf1, Krt75, Krt15, Irf6, Msx2, Evpl, Wnt5a, Pkp1, Ppp3ca, Krt1, Ptgs1, Epha2, Nfkbiz, Madcam1, Tfap2a, Krt36, Krt90, Cdsn, Zfp36l1, Casp3,
Intu, Krt86, Lats2, Ubn1, Ift74, Krt16, Erbin, Tfap2c, Sgpp1, Ovol2, Cers3, Plec, Sprr5, Mafb, Cd109, Krt79, Krt81, Krt87, Il17a, Sprr2i, Krt6b, Sprr2f, Dsg1c, Tgm3, Scel,
Krt76, Rock1, Krt80, Cyp26b1, Krt82, Cops3, Palld, Txnip, Rock2, Map2k1, Srsf6, Loricrin, Foxc1, Ugcg, Asah1, Krt72, Pou2f3, Casp14, Cyp27b1, Pou3f1, Psap, Krt78, Sprr1a, Gm5478, Sprr2d,
Sharpin, Slc39a2, Tmem79, Ptgs2, Exph5, Krt5, Sprr2k, Sprr2e, Krt17, Sprr2h, Dsg1b, Sprr2b, Stfa1, Cdkn2a, Errfi1, Cstdc4, Ift22, Krt83, Dsg1a, Macroh2a1, Stk4, Krt10, Extl3, Csta1, Csta2,
Ivl, Wnt16, Dsg4, Bcr, Bcl11b, Zfp36, Ncoa3, Smarca4, Pax6, Cstdc5, Reg3a, Pnpla1, Krt71, Abca12

Gene list: GOBP_KERATINOCYTE_DIFFERENTIATION
keratinocyte differentiation
Exact source: GO:0030216
